GTEx eQTL 2025
Organism: Homo sapiens
Source: Harmonizome
Significance values for all gene-SNP pairs testing likelihood that SNP affects gene expression

chr1_201980760_C_T_b38: RNPEP
  SNP on Chromosome 1 (Genotype Tissue Expression, rs10800804)
chr1_1916217_C_T_b38: CALML6
  SNP on Chromosome 1 (Genotype Tissue Expression, rs2803297)
chr16_69977834_T_C_b38: CLEC18A
  SNP on Chromosome 16 (Genotype Tissue Expression, rs199849939)
chr17_50445152_G_T_b38: ACSF2
  SNP on Chromosome 17 (Genotype Tissue Expression, rs62062130)
chr2_190535859_CA_C_b38: NEMP2
  SNP on Chromosome 2 (Genotype Tissue Expression, rs79818853)
chr7_67125837_G_C_b38: TYW1
  SNP on Chromosome 7 (Genotype Tissue Expression, rs2140564)
chr11_60396162_T_C_b38: MS4A14
  SNP on Chromosome 11 (Genotype Tissue Expression, rs3816270)
chr3_45590582_T_C_b38: LIMD1
  SNP on Chromosome 3 (Genotype Tissue Expression, rs267215)
chr9_129123255_C_T_b38: PTPRA
  SNP on Chromosome 9 (Genotype Tissue Expression, rs3118629)
chr7_72766017_C_T_b38: TYW1B
  SNP on Chromosome 7 (Genotype Tissue Expression, rs61487711)
chr6_32659937_T_G_b38: HLA-DQB2, HLA-DQA1
  SNP on Chromosome 6 (Genotype Tissue Expression, rs1063355)
chr4_77736985_TAACTC_T_b38: CNOT6L
  SNP on Chromosome 4 (Genotype Tissue Expression)
chr16_23646655_C_T_b38: DCTN5
  SNP on Chromosome 16 (Genotype Tissue Expression, rs249855)
chr7_75809761_G_A_b38: CCL26
  SNP on Chromosome 7 (Genotype Tissue Expression, rs56301412)
chr9_113272196_T_C_b38: PRPF4
  SNP on Chromosome 9 (Genotype Tissue Expression, rs4979229)
chr17_6578174_T_C_b38: PITPNM3, KIAA0753
  SNP on Chromosome 17 (Genotype Tissue Expression, rs2165844)
chr1_226894404_G_C_b38: PSEN2
  SNP on Chromosome 1 (Genotype Tissue Expression, rs3829979)
chr9_93095654_C_A_b38: CARD19
  SNP on Chromosome 9 (Genotype Tissue Expression, rs10821068)
chr3_14529667_C_G_b38: GRIP2
  SNP on Chromosome 3 (Genotype Tissue Expression, rs11128704)
chr2_118013438_C_T_b38: CCDC93
  SNP on Chromosome 2 (Genotype Tissue Expression, rs11686214)
chr7_73832874_G_A_b38: METTL27, CLDN4
  SNP on Chromosome 7 (Genotype Tissue Expression, rs9691413)
chr14_100549043_T_C_b38: BEGAIN
  SNP on Chromosome 14 (Genotype Tissue Expression, rs4073738)
chr9_129155807_A_C_b38: PTPRA
  SNP on Chromosome 9 (Genotype Tissue Expression, rs7868454)
chr2_27087525_G_A_b38: KHK
  SNP on Chromosome 2 (Genotype Tissue Expression, rs2119026)
chr6_13408440_T_C_b38: GFOD1
  SNP on Chromosome 6 (Genotype Tissue Expression, rs478804)
chr20_56521172_T_G_b38: RTF2
  SNP on Chromosome 20 (Genotype Tissue Expression, rs6099183)
chr14_35642403_C_T_b38: RALGAPA1
  SNP on Chromosome 14 (Genotype Tissue Expression, rs10132941)
chr22_20697977_G_C_b38: SNAP29
  SNP on Chromosome 22 (Genotype Tissue Expression, rs3930342)
chr4_107736983_T_C_b38: PAPSS1
  SNP on Chromosome 4 (Genotype Tissue Expression, rs2522445)
chr13_113647777_C_T_b38: GRK1
  SNP on Chromosome 13 (Genotype Tissue Expression, rs7996948)
